adenine salvage
Aspergillus nidulans FGSC A4, Gene Ontology annotations

Any process that generates adenine, 6-aminopurine, from derivatives of it without de novo synthesis.

Identifier: GO:0006168
Synonyms: adenine salvage pathway
Parent terms: is a purine nucleobase salvage; is a adenine biosynthetic process
Aspect: biological process
Evidence codes: IEA electronic annotation

Genes annotated directly (1):
- ANIA_09083 (adenine phosphoribosyltransferase APT1): involved in, IEA
